HP_ABNORMAL_MITRAL_VALVE_PHYSIOLOGY
Homo sapiens, MSigDB 2026.2.Hs, Human Phenotype Ontology

Abnormal mitral valve physiology. Any functional anomaly of the mitral valve. []

Exact source: HP:0031481

Members (197):
TBX20, HCCS, MAP3K7, RIT1, GTF2IRD2, PKD1, DST, REL, LDLR, CLIC2, SMAD3, BUD13, PLD1, MYPN, FAS, RPS6KA3, B3GALT6, KLRC4, ARHGAP19, LDLRAP1, LRPPRC, TGFB2, GJA1, ZMPSTE24, MYH6,
XYLT2, STX1A, WBP4, ZNF148, ADAMTSL2, ERAP1, NDUFB11, LZTR1, COL5A1, TLL1, ALDH18A1, ABCG8, MYL2, NCF1, SYT2, MEFV, FLNC, ADAMTS10, METTL27, IL12A-AS1, SDHD, FHOD3, ADA2, PPP1R13L, XPO1,
ABCG5, FHL1, FLNA, THSD1, FBN2, ACTC1, NRAP, NSD1, MCTP2, TGFBR2, PRG4, EIF4H, HGD, GTF2IRD1, BAZ1B, VPS33A, POLG, LMNA, FKBP14, KDM2B, NKAP, GNS, GPR101, BANF1, TGFB3,
LTBP2, AKT3, SGO1, IRX5, PPP1CB, IFNGR1, HLA-B, EMILIN1, GLA, TLR4, DTNA, COL5A2, HAAO, IL12A, GLB1, RAF1, IPO8, EXOSC5, ADAMTS17, NKX2-5, RSPRY1, LTBP3, FKBP6, SMAD2, PDSS1,
AHDC1, NOTCH2, MAPK1, FBN1, DCHS1, ALPK3, MYH7, KIF20A, LOX, ANKRD11, DOHH, TNNI3, KMT2D, PRDM16, GBA1, COL1A2, CCR1, HADHB, RPL5, C4A, NF1, HADHA, CTCF, HEPHL1, MED16,
FBLN5, TLR7, TXNDC15, RPL3L, COX7B, CHST14, ELN, PTBP1, DSE, PYROXD1, CRYAB, UBE2A, RFC2, MTX2, GATA6, IDUA, STAT4, LDB3, BUD23, TMEM270, VPS37D, PIK3R2, CCND2, IL23R, SPEG,
CITED2, SLC22A5, MAN2B1, DZIP1, CBL, GNPTAB, COL1A1, APOB, AIP, TWNK, TNNT2, TGFBR1, DNMT3A, PEX2, SMAD6, KLHL24, KDM6A, GTF2I, CHST3, LMOD2, ABCC6, TBX5, DNAJC30, ZIC3, ADNP,
IL6ST, CLIP2, BCL11A, G6PC3, TBL2, IL10, AGA, NEXN, NOTCH1, TPM1, PCSK9, SKI, BAG3, SOX5, KDM6B, LIMK1, UBAC2, MLXIPL, ARSB, XYLT1, GATA4, HEXB
